Organism: Homo sapiens
Source: Human Reference Atlas ASCT+B tables
Organ: thymus
References: https://doi.org/10.1126/science.aay3224; https://doi.org/10.1111/cei.12045; https://doi.org/10.1002/eji.200425958

Gene markers (9):
CCL5 CD8A CST7 GIMAP4 GZMK GZMM NKG7 SAMD3 XCL1

Protein markers (10):
- CD127+
- LAIR-1+
- CCR7+
- CD161(lo)/-
- CD45RA+/-
- CD62L+
- IL-4+
- CD3+
- IFNg+
- CD4+

Cell type: immature NKT cell, thymus
Located in: medulla of thymus
